Gene list: pronephric proximal tubule morphogenesis
Species: Danio rerio
Database: FishEnrichr library Phenotype GeneRIF Predicted zscore
Set type: genes predicted for the term from their co-expression with genes already linked to it

Genes (85):
- amh (anti-Mullerian hormone)
- calcrla (calcitonin receptor like receptor a)
- cdx1a (caudal type homeobox 1a)
- cdx1b (caudal type homeobox 1 b)
- cemip2 (cell migration inducing hyaluronidase 2)
- cers2b (ceramide synthase 2b)
- cert1a (ceramide transporter 1a)
- crabp2b (cellular retinoic acid binding protein 2, b)
- creb3l2 (cAMP responsive element binding protein 3 like 2)
- crispld2 (cysteine rich secretory protein LCCL domain containing 2)
- cxcl18b (chemokine (C-X-C motif) ligand 18b)
- cyp1c1 (cytochrome P450, family 1, subfamily C, polypeptide 1)
- dlx3b (distal-less homeobox 3b)
- dpt (dermatopontin)
- duox (dual oxidase)
- dusp6 (dual specificity phosphatase 6)
- ednraa (endothelin receptor type Aa)
- efemp2a (EGF-like fibulin extracellular matrix protein 2a)
- efnb2b (ephrin B2b)
- egfra (epidermal growth factor receptor a (erythroblastic leukemia viral (v-erb-b) oncogene homolog, avian))
- egr1 (early growth response 1)
- erbb2 (erb-b2 receptor tyrosine kinase 2)
- flncb (filamin C, gamma b (actin binding protein 280))
- fosab (Fos proto-oncogene, AP-1 transcription factor subunit b)
- fosl2 (FOS like 2, AP-1 transcription factor subunit)
- foxc1b (forkhead box C1b)
- fzd7a (frizzled class receptor 7a)
- gata5 (GATA binding protein 5)
- gfpt1 (glutamine--fructose-6-phosphate transaminase 1)
- gli2b (GLI family zinc finger 2b)
- greb1 (growth regulating estrogen receptor binding 1)
- grhl1 (grainyhead like transcription factor 1)
- hoxb1a (homeobox B1a)
- il6st (interleukin 6 cytokine family signal transduce)
- ism1 (isthmin 1)
- itga6b (integrin subunit alpha 6b)
- itgb1a (integrin subunit beta 1a)
- jdp2b (Jun dimerization protein 2b)
- kank2 (KN motif and ankyrin repeat domains 2)
- kdm6ba (lysine demethylase 6Ba)
- klf4 (KLF transcription factor 4)
- krt8 (keratin 8)
- lama1 (laminin subunit alpha 1)
- lama5 (laminin subunit alpha 5)
- lamb1a (laminin subunit beta 1a)
- lbx2 (ladybird homeobox 2)
- lef1 (lymphoid enhancer binding factor 1)
- lrp5 (low density lipoprotein receptor-related protein 5)
- ltbp3 (latent transforming growth factor beta binding protein 3)
- mespaa (mesoderm posterior aa)
- mmp2 (matrix metallopeptidase 2)
- mul2 (mitochondrial E3 ubiquitin protein ligase 2)
- musk (muscle, skeletal, receptor tyrosine kinase)
- mvp (major vault protein)
- myod1 (myogenic differentiation 1)
- ndr2 (nodal-related 2)
- nes (nestin)
- nkx2-5 (NK2 homeobox 5)
- ntn2 (netrin 2)
- p4ha2 (procollagen-proline, 2-oxoglutarate 4-dioxygenase (proline 4-hydroxylase), alpha polypeptide 2)
- pappa2 (pappalysin 2)
- pdgfrb (platelet-derived growth factor receptor, beta polypeptide)
- piezo1 (piezo type mechanosensitive ion channel component 1 (Er blood group))
- pkd2 (polycystic kidney disease 2)
- ptch2 (patched 2)
- ptges (prostaglandin E synthase)
- sec31a (SEC31 homolog A, COPII coat complex component)
- socs3a (suppressor of cytokine signaling 3a)
- spry4 (sprouty homolog 4 (Drosophila))
- stat3 (signal transducer and activator of transcription 3 (acute-phase response factor))
- stat6 (signal transducer and activator of transcription 6, interleukin-4 induced)
- sulf1 (sulfatase 1)
- tbx16l (T-box transcription factor 16, like)
- tbx18 (T-box transcription factor 18)
- tcf21 (transcription factor 21)
- tfap2c (transcription factor AP-2 gamma (activating enhancer binding protein 2 gamma))
- tgfb1a (transforming growth factor, beta 1a)
- tll1 (tolloid-like 1)
- tp63 (tumor protein p63)
- urp1 (urotensin-related peptide 1)
- vclb (vinculin b)
- vegfaa (vascular endothelial growth factor Aa)
- vgll4b (vestigial-like family member 4b)
- wnt3a (wingless-type MMTV integration site family, member 3A)
- wnt5b (wingless-type MMTV integration site family, member 5b)
